Disease: hypogonadotropic hypogonadism 7 with or without anosmia
Species: Xenopus tropicalis
Database: Alliance of Genome Resources disease annotations
Description: A hypogonadotropic hypogonadism that has material basis in homozygous or compound heterozygous mutation in the GNRHR gene on chromosome 4q13, sometimes in association with mutation in another gene. No patients with anosmia have been reported.
Identifier: DOID:0090078
Synonyms: GNRHR-related condition; GNRHR-RELATED DISORDERS; HH7; idiopathic hypogonadotropic hypogonadism; IHH; ISOLATED CONGENITAL HYPOGONADOTROPIC HYPOGONADISM
Parent terms: is a autosomal recessive disease; is a hypogonadotropic hypogonadism
Evidence codes: IEA electronic annotation

Associated genes (4):
- nsmf (NMDA receptor synaptonuclear signaling and neuronal migration factor): implicated via orthology, IEA based on NSMF (Hsa)
- gnrhr (gonadotropin releasing hormone receptor): implicated via orthology, IEA based on GNRHR (Hsa), Gnrhr (Mmu)
- gnrhr2/nmi (type 2/nmI gonadotropin-releasing hormone receptor): implicated via orthology, IEA based on GNRHR (Hsa), Gnrhr (Mmu)
- fgfr1 (fibroblast growth factor receptor 1): implicated via orthology, IEA based on FGFR1 (Hsa)
